BRCA1-A complex
Bos taurus, Gene Ontology annotations

A protein complex that contains the BRCA1-BARD1 heterodimer, RAP80/UIMC1, BRCC3/BRCC36, BRE/BRCC45, FAM175A/CCDC98/Abraxas and MERIT40/NBA1, and specifically recognizes and binds K63-linked polyubiquitin chains present on histone H2A and H2AX at DNA damage sites.

Identifier: GO:0070531
Parent terms: is a nuclear protein-containing complex
Aspect: cellular component
Evidence codes: IBA biological aspect of ancestor; IEA electronic annotation; ISS sequence or structural similarity

Genes annotated directly (7):
- ABRAXAS1 (abraxas 1, BRCA1 A complex subunit): part of, ISS
- BABAM1 (BRISC and BRCA1 A complex member 1): part of, IEA; ISS; IBA
- BABAM2 (BRISC and BRCA1 A complex member 2): part of, IEA; ISS; IBA
- BARD1 (BRCA1 associated RING domain 1): part of, IEA
- BRCA1 (BRCA1 DNA repair associated): part of, IEA; IBA
- BRCC3 (BRCA1/BRCA2-containing complex subunit 3): part of, IEA; ISS; IBA
- UIMC1 (ubiquitin interaction motif containing 1): part of, IEA; IBA
